16144796-Table4
Homo sapiens, Harmonizome dataset GeneSigDB Published Gene Signatures

Study: PMID:16144796
Link: http://genesigdb.org/genesigdb/signaturedetail.jsp?signatureId=16144796-Table4
Set type: PubMedID
Association: gene-PubMedID associations by PubMedID of publication reporting gene signature
Measurement: association by data aggregation

Genes (18):
HCAR3 MS4A3 FUT4 RNASE2 AZU1 CEBPA STAR RNASE3 GFI1 CFD CTSG PRTN3 PRG2 ELANE CLC CD7 MPO H2BC8
